# protein palmitoylation

Organism: Homo sapiens
Source: miEAA, miRPathDB GO Biological process mature

microRNAs (1):
hsa-miR-296-5p
